regulation of cellular response to X-ray
Mus musculus, Gene Ontology annotations

Any process that modulates the frequency, rate or extent of cellular response to X-ray.

Identifier: GO:2000683
Synonyms: regulation of cellular response to X-ray radiation stimulus
Parent terms: is a regulation of response to stimulus; is a regulation of cellular process
Regulates: regulates cellular response to X-ray
Aspect: biological process
Evidence codes: IEA electronic annotation; ISO sequence orthology; ISS sequence or structural similarity

Genes annotated directly (1):
- Gata3 (GATA binding protein 3): involved in, ISS; IEA; ISO
